Organism: Candidozyma auris
Source: Gene Ontology annotations
Aspect: molecular function
Evidence codes: IMP mutant phenotype

Genes annotated directly (1):
- EFG1 (KilA-N domain-containing central transcriptional regulator EFG1): enables, IMP PMID:40638387

GO term: DNA-binding transcription repressor activity
A DNA-binding transcription factor activity that represses or decreases the transcription of specific gene sets.
Identifier: GO:0001217
Parent terms: is a DNA-binding transcription factor activity
